FOXE1 (forkhead box E1)
Homo sapiens, ChEA3 tissue library, circulatory

Content: genes co-expressed with the factor in samples of this tissue

Co-expressed genes (300):
RP11-790I12.6, MTCO2P33, RP11-589N15.1, LAIR2, GARIN4, TRAJ4, CTD-2200P10.3, PTP4A1P5, RP11-618I10.3, TMPRSS11CP, RP11-704M14.2, RP11-164O23.5, EFCAB14P1, H2BC2P, TRAV5, TMPOP1, RP11-622A1.1, RP11-63A23.2, SMIM11P1, MRPL40P1, RPSAP73, FCGR1CP, SETP7, RP11-158I9.1, NDUFB9P1,
ZAR1L, RP11-178C3.1, RP11-791G16.5, SUGT1P2, GPR55, RP3-477M7.5, CYCSP1, OR10AA1P, RP11-141C7.5, SULT6B1, BARX1, RP11-834C11.12, HIGD1AP14, GOLGA8F, CTD-2647E9.1, TPSD1, RP11-190C22.1, RPL37P10, GS1-115M3.4, CTD-2057J6.2, SSX5, MYBPC2, DPPA5P1, AC004920.2, RPL31P9,
CYCSP44, RPS29P12, RPL17P11, AGGF1P6, C1DP4, EIF4E2P2, EMX1, FRMD8P1, AC074338.4, RPL39P28, HIGD1AP3, CTD-2006C1.13, TMPRSS11A, RP11-829H16.1, GPATCH11P1, HMGB3P18, CYCSP43, C1GALT1P1, NRN1L, GPR19, FADS2B, RP11-331H13.1, BAAT, CTD-2309H9.4, NDUFS5P3,
RP6-22P16.1, RP11-14K2.1, KLF3P1, MRPS18CP4, KLF2P1, C19orf38, RP11-561N12.2, RP11-102M11.1, HMGN2P9, GFI1, OR4F13P, RPL21P24, TRBJ2-1, TMEM114, RP11-366M4.17, CTD-2353N24.1, CPA3, CYCSP30, XTBD1P2, RP11-156G14.6, CCL8, RP11-420K14.1, HMGN2P34, FCF1P7, ITIH4,
CLPS, RPS19P1, RPL13AP, RP11-68I18.2, TRAJ32, CRLF2, AC009362.2, OR2T11, RP11-402P6.6, AC007325.1, RPL37P1, SMIM35, ZNF735, RP11-1217F2.1, RPL37P2, RPL39P33, CTC-470C15.1, CNBD2, FOXH1, RPS19P3, GOLGA8G, FAM238A, SKAP1, RP13-198D9.4, RP11-446P9.1,
NDUFB4P12, AC092651.1, AGGF1P9, SH3GL3, CTC-398G3.1, RPL21P122, NEURL1, CTD-2509G16.1, SDR42E2, RP13-444K19.1, RPS26P43, RP4-799P18.5, AL132640.1, FFAR1, RPS15AP1, RPL31P12, MTCO3P8, HIGD1AP12, EIF1P1, DIRC3, CYCSP28, HCG4P11, AOC1, EIF3KP3, RPL30P11,
RP11-820K3.3, RP11-268I9.4, RPS15AP18, AC025750.5, ILDR1, RP11-410C4.1, RPL31P7, LGALS7B, HMGN2P24, NCF1B, RP5-1174J21.1, SNRPEP5, CICP12, CTD-2299I21.1, HMGB1P19, CYB5AP4, CEACAM4, RP1-273G13.2, ASGR2, H3P36, POLR3GP1, CST5, RP11-366M4.15, RP11-1094M14.7, RP5-1118D24.2,
RP11-174N3.4, UBE2V1P3, TCHH, AF241726.2, RPL18AP15, RP4-814D15.2, RNF43, AC007389.2, RP5-882O7.1, WNT10B, GZMA, TRAJ50, C1DP2, FAM133CP, AC006042.8, TERB1, ARL6IP1P2, RP11-480N24.4, RPL35P6, RPL23AP38, SYTL3, SLC18A2, ZNF17, RPL23AP16, C1DP3,
SLC39A5, SRRM1P3, FAM178B, ZNF569, AL049794.1, EIF4A1P12, MED28P4, CTD-3066C23.1, CYP21A2, RP11-457M11.6, TTLL10, AURKAP1, RP11-699A7.1, LAMTOR3P2, IFITM8P, RP11-78H18.2, RP11-214O14.1, GPR42, LYSMD2, RP11-973N13.5, RP11-388B24.4, RP5-875O13.6, PCDHB15, RPL31P28, ZNF679,
RPS20P1, A1CF, AC068044.1, TEKT3, AC108059.2, FTH1P22, RPS27P20, RP5-828K20.1, TMSB4XP2, EIF1P6, RP11-15P13.1, TRGV4, AC007906.1, MS4A2, RP11-3K24.2, RP11-158D2.1, FAT2, ATP5MKP1, RPS17P14, IL2, BIK, BP-2168N6.3, PAEP, RP11-10F11.4, AC007679.4,
RP5-1099D15.1, AL355480.4, NDUFB9P2, FUT3, CHMP4BP1, ATP5PDP2, WNT10A, CYCSP20, RP11-302F12.4, CLNK, ZMYND15, RP11-443I9.1, AC098831.4, PCDHB10, CH17-385C13.2, RPL34P18, HMGN2P30, BNIP3P1, HMGN2P10, RPS15AP17, AC093142.2, MIA, RPL23AP19, RPS15AP9, ZDHHC11B,
LINC03040, RP11-76H14.2, MORF4L1P5, RPL31P35, FASLG, NIFKP1, ELOCP29, NEU4, PNRC2P1, FBXO16, ELOCP33, RP11-640N20.9, ZNF582, RASAL1, RP11-96L14.7, HMGN2P3, MTND1P27, RP11-402J6.3, MIOX, CFHR4, SLC25A44, AC005229.5, SYCP2, KRT42P, RP11-142L4.2
